Organism: Escherichia coli K-12
Source: Gene Ontology annotations
Aspect: biological process
Evidence codes: IBA biological aspect of ancestor; IEA electronic annotation; IMP mutant phenotype

Genes annotated directly (5):
- pyrC (dihydroorotase): involved in, IEA
- carB (carbamoyl-phosphate synthetase large subunit): acts upstream of or within, IMP PMID:1737023 | involved in, IMP PMID:4373646
- pyrL (pyrBI operon leader peptide): acts upstream of or within, IMP PMID:2991885 | involved in, IEA
- pyrG (CTP synthetase): involved in, IBA
- carA (carbamoyl-phosphate synthetase small subunit): involved in, IMP PMID:4373646

Further genes annotated to more specific terms (9):
pyrE, pyrF, pyrI, pyrD, upp, pyrB, yjjG, ulaD, sgbH

GO term: pyrimidine nucleobase biosynthetic process
The chemical reactions and pathways resulting in the formation of pyrimidine nucleobases, 1,3-diazine, organic nitrogenous bases.
Identifier: GO:0019856
Synonyms: pyrimidine base anabolism; pyrimidine base biosynthesis; pyrimidine base biosynthetic process; pyrimidine base formation; pyrimidine base synthesis
Parent terms: is a pyrimidine nucleobase metabolic process; is a nucleobase biosynthetic process; is a pyrimidine-containing compound biosynthetic process
Child terms with annotated genes: 'de novo' pyrimidine nucleobase biosynthetic process (9); pyrimidine nucleobase salvage (2); uracil biosynthetic process (1)
